Organism: Candidozyma auris
Source: Gene Ontology annotations
Aspect: biological process
Evidence codes: IMP mutant phenotype

Genes annotated directly (1):
- SCF1: acts upstream of or within, IMP PMID:37769084

GO term: adhesion of symbiont to host
The attachment of a symbiont to its host via either adhesion molecules, general stickiness, or other mechanisms. The host is defined as the larger of the organisms involved in a symbiotic interaction.
Identifier: GO:0044406
Synonyms: adhesion to other organism involved in symbiotic interaction
Parent terms: is a biological process involved in interaction with host
